Gene set: PMC8298250-10142 2021 781 MOESM7 ESM.xlsx-postRep Vs preCOR up-Ensembl Gene
Species: Homo sapiens
Database: Enrichr library Rummagene signatures
Study: PMC8298250
Set type: gene sets mined from supplementary tables of open-access papers
Resource: https://rummagene.com/

Labelled up (91):
ALDH3A2, ANXA11, APOL1, APOL2, ASRGL1, ATF3, AZIN1, BACE1, BZW1, C1S, CANX, CAPN1, CD46, CDH2, CIRBP, CLU, CPS1, CTSA, DDX41, DHCR7, ECI2, EIF4A3, EIF4G1, EMP1, EWSR1,
FGB, FKBP8, FN1, FNBP1L, FOSB, GCH1, H1-10, H1-2, H2BC5, HADHA, HAT1, HIVEP2, HNRNPH1, HNRNPU, HSD17B4, HSPA8, HSPH1, IL1RN, JUN, JUND, KDSR, KLF2, KRT80, LDHA, LYPLA1,
MACROH2A1, MAGED1, MAPRE2, MCCC1, MEA1, MMP2, MTUS1, MXI1, NADSYN1, NAP1L4, NDRG1, NDRG2, NDUFV1, NRBF2, PDCD6, PDHB, PLK2, PPP1R15A, PRNP, RALGDS, RCAN1, REXO2, RHOB, RPL3, SARAF,
SHFL, SHPRH, SLC25A46, SLC41A1, SMPDL3A, SYNGR2, TARS1, TF, TRPT1, TSPAN17, UBB, YAP1, YIPF6, ZFP36L1, ZKSCAN1, ZNF880
